Organism: Homo sapiens
Source: Enrichr library Azimuth 2023
Set type: marker genes of a cell type
Resource: https://azimuth.hubmapconsortium.org/

Genes (9):
ACACB CMSS1 FILIP1L GPT2 KCNIP2-AS1 LINC00968 PDE3B PGAP1 SLC19A3

Gene list: Adipose-L2-hAd5
